Phenotype: stomach smooth muscle circular layer hypertrophy
Species: Mus musculus
Database: Mouse Genome Informatics, Mammalian Phenotype annotations of single-gene genotypes
Description: increase in the bulk size of the middle layer of the muscularis due to cell enlargement or accumulation of fluids
Identifier: MP:0010782
Parent terms: is a abnormal stomach smooth muscle circular layer morphology

Genes whose perturbation gives this phenotype (1):
- Nos1 (nitric oxide synthase 1, neuronal): Nos1<tm1Plh>/Nos1<tm1Plh> PMID:7505721
